positive regulation of locomotion
Homo sapiens, Gene Ontology annotations

Any process that activates or increases the frequency, rate or extent of locomotion of a cell or organism.

Identifier: GO:0040017
Synonyms: up regulation of locomotion; up-regulation of locomotion; upregulation of locomotion
Parent terms: is a regulation of locomotion; is a positive regulation of biological process
Regulates: positively regulates locomotion
Child terms with annotated genes: positive regulation of chemotaxis (135); positive regulation of locomotion involved in locomotory behavior (2); positive regulation of cell motility (600)
Aspect: biological process
Further genes annotated only to more specific terms: 611
Evidence codes: IEA electronic annotation; ISS sequence or structural similarity

Genes annotated directly (3):
- BMPR2 (bone morphogenetic protein receptor type 2): involved in, IEA
- NTSR1 (neurotensin receptor 1): involved in, IEA
- POPDC1 (popeye domain cAMP effector 1): involved in, ISS; IEA
